Disease: Focal T2 hyperintense basal ganglia lesion
Species: Homo sapiens
Database: DisGeNET, all sources
UMLS: C4024926
Class: Finding

Score 0.1 to 0.3 (46):
- COX15 (cytochrome c oxidase assembly factor COX15)
- ECHS1 (enoyl-CoA hydratase, short chain 1)
- MT-ATP6 (mitochondrially encoded ATP synthase 6)
- MT-ND1 (mitochondrially encoded NADH dehydrogenase 1)
- MT-ND2 (mitochondrially encoded NADH dehydrogenase 2)
- MT-ND3 (mitochondrially encoded NADH dehydrogenase 3)
- MT-ND4 (mitochondrially encoded NADH dehydrogenase 4)
- MT-ND5 (mitochondrially encoded NADH dehydrogenase 5)
- MT-ND6 (mitochondrially encoded NADH dehydrogenase 6)
- MT-TK (mitochondrially encoded tRNA lysine)
- MT-TL1 (mitochondrially encoded tRNA leucine 1 (UUA/G))
- MT-TV (mitochondrially encoded tRNA valine)
- MT-TW (mitochondrially encoded tRNA tryptophan)
- NDUFA2 (NADH:ubiquinone oxidoreductase subunit A2)
- COXFA4 (cytochrome c oxidase associated subunit FA4)
- NDUFA9 (NADH:ubiquinone oxidoreductase subunit A9)
- NDUFA10 (NADH:ubiquinone oxidoreductase subunit A10)
- NDUFS1 (NADH:ubiquinone oxidoreductase core subunit S1)
- NDUFS2 (NADH:ubiquinone oxidoreductase core subunit S2)
- NDUFS3 (NADH:ubiquinone oxidoreductase core subunit S3)
- NDUFV1 (NADH:ubiquinone oxidoreductase core subunit V1)
- NDUFS4 (NADH:ubiquinone oxidoreductase subunit S4)
- NDUFS8 (NADH:ubiquinone oxidoreductase core subunit S8)
- NDUFV2 (NADH:ubiquinone oxidoreductase core subunit V2)
- NF1 (neurofibromin 1)
- PDHA1 (pyruvate dehydrogenase E1 subunit alpha 1)
- PRNP (prion protein (Kanno blood group))
- SDHA (succinate dehydrogenase complex flavoprotein subunit A)
- SURF1 (SURF1 cytochrome c oxidase assembly factor)
- MORC2 (MORC family CW-type zinc finger 2)
- ETHE1 (ETHE1 persulfide dioxygenase)
- COQ2 (coenzyme Q2, polyprenyltransferase)
- NDUFA13 (NADH:ubiquinone oxidoreductase subunit A13)
- MECR (mitochondrial trans-2-enoyl-CoA reductase)
- TACO1 (translational activator of cytochrome c oxidase I)
- LIPT1 (lipoyltransferase 1)
- FOXRED1 (FAD dependent oxidoreductase domain containing 1)
- NDUFA12 (NADH:ubiquinone oxidoreductase subunit A12)
- PDSS2 (decaprenyl diphosphate synthase subunit 2)
- NDUFAF5 (NADH:ubiquinone oxidoreductase complex assembly factor 5)
- SLC19A3 (solute carrier family 19 member 3)
- NDUFAF2 (NADH:ubiquinone oxidoreductase complex assembly factor 2)
- MTFMT (mitochondrial methionyl-tRNA formyltransferase)
- NDUFAF6 (NADH:ubiquinone oxidoreductase complex assembly factor 6)
- NDUFS7 (NADH:ubiquinone oxidoreductase core subunit S7)
- PET100 (PET100 cytochrome c oxidase chaperone)
